lactate dehydrogenase activity
Gallus gallus, Gene Ontology annotations

Catalysis of the reaction: lactate + NAD+ = H+ + NADH + pyruvate.

Identifier: GO:0004457
Parent terms: is a oxidoreductase activity, acting on CH-OH group of donors
Child terms with annotated genes: D-lactate dehydrogenase activity (1); L-lactate dehydrogenase activity (3)
Aspect: molecular function
Evidence codes: IEA electronic annotation

Genes annotated directly (2):
- LDHA (lactate dehydrogenase A): enables, IEA
- LDHD (lactate dehydrogenase D): enables, IEA

Further genes annotated to more specific terms (2):
UEVLD, LDHB
